Organism: Mus musculus
Source: miEAA, GO Annotations indirect mature

microRNAs (12):
mmu-let-7b-5p mmu-let-7e-5p mmu-miR-15a-5p mmu-miR-1968-5p mmu-miR-206-3p mmu-miR-21a-5p mmu-miR-3102-5p mmu-miR-374b-5p mmu-miR-466d-5p mmu-miR-466i-5p mmu-miR-466k mmu-miR-466l-5p

microRNA set: negative regulation of blood vessel endothelial cell proliferation involved in sprouting angiogenesis (GO:1903588)
